Structure: embryonic/larval head mesoderm derived hemocyte
Species: Drosophila melanogaster
Database: Alliance of Genome Resources curated wild-type expression
Description: Hemocyte of the embryo or the larva that is derived from the head mesoderm of the embryo. These hemocytes populate the embryo and continue to replicate throughout larval stages with some persisting in pupa and adults.
Identifier: FBbt:00005916
Synonyms: head mesoderm derived embryonic haemocyte; head mesoderm derived embryonic hemocyte
Parent terms: is a embryonic/larval hemocyte; is a head mesoderm derivative

Genes expressed here (4):
- RhoL (Rho-like): (embryonic stage 9, RNA in situ) PMID:20495554; (embryonic stage 6, RNA in situ) PMID:20495554; 7 more
- srp (serpent): (embryonic stage 10, in situ reporter) PMID:15239955; (embryonic stage 11, in situ reporter) PMID:15239955; 5 more
- Swip-1 (Swiprosin-1): (embryonic stage 12, immunohistochemistry) PMID:21896648
- ush (u-shaped): (embryonic stage 13, immunohistochemistry) PMID:11404479; (late extended germ band stage, immunohistochemistry) PMID:11404479; 3 more
